phosphatidylinositol bisphosphate binding (GO:1902936)
Homo sapiens, miEAA, GO Annotations indirect mature

microRNAs (150):
hsa-miR-4682, hsa-miR-4470, hsa-miR-4442, hsa-miR-27b-3p, hsa-miR-215-5p, hsa-miR-874-3p, hsa-miR-34c-5p, hsa-miR-17-5p, hsa-miR-4716-5p, hsa-miR-181d-5p, hsa-miR-3919, hsa-miR-3926, hsa-miR-548q, hsa-miR-148a-5p, hsa-miR-4775, hsa-miR-129-5p, hsa-miR-6821-3p, hsa-miR-181b-5p, hsa-miR-6735-5p, hsa-miR-4756-3p, hsa-miR-6765-5p, hsa-miR-4653-5p, hsa-miR-192-5p, hsa-miR-3921, hsa-miR-20b-5p,
hsa-miR-3677-5p, hsa-miR-18a-3p, hsa-miR-568, hsa-miR-19b-3p, hsa-miR-6843-3p, hsa-miR-6790-3p, hsa-miR-527, hsa-miR-3613-3p, hsa-miR-34a-5p, hsa-miR-615-5p, hsa-miR-4269, hsa-miR-19a-3p, hsa-miR-616-5p, hsa-miR-6847-3p, hsa-miR-7843-5p, hsa-miR-4755-3p, hsa-miR-548t-5p, hsa-miR-4527, hsa-miR-548ah-5p, hsa-miR-938, hsa-miR-3663-5p, hsa-miR-4312, hsa-miR-520g-3p, hsa-miR-7853-5p, hsa-miR-335-5p,
hsa-miR-1233-3p, hsa-miR-339-5p, hsa-miR-548f-5p, hsa-miR-4632-5p, hsa-miR-7704, hsa-miR-3187-3p, hsa-miR-505-3p, hsa-miR-3159, hsa-miR-520h, hsa-miR-181a-5p, hsa-miR-4687-5p, hsa-miR-106b-5p, hsa-miR-6131, hsa-miR-105-5p, hsa-miR-371a-5p, hsa-miR-1277-5p, hsa-miR-3120-3p, hsa-miR-197-3p, hsa-miR-150-5p, hsa-miR-548aw, hsa-miR-20a-5p, hsa-miR-5011-5p, hsa-miR-193b-5p, hsa-miR-1304-5p, hsa-miR-1303,
hsa-miR-7113-3p, hsa-miR-1257, hsa-miR-2467-5p, hsa-miR-1827, hsa-miR-6758-5p, hsa-miR-6848-3p, hsa-miR-2467-3p, hsa-miR-4786-5p, hsa-miR-525-5p, hsa-miR-4454, hsa-miR-4701-5p, hsa-miR-296-3p, hsa-miR-518a-5p, hsa-miR-6715b-5p, hsa-miR-4257, hsa-miR-508-5p, hsa-miR-16-5p, hsa-miR-4645-5p, hsa-miR-186-3p, hsa-miR-4436b-3p, hsa-miR-190a-3p, hsa-miR-1915-5p, hsa-miR-24-3p, hsa-miR-32-3p, hsa-miR-6879-5p,
hsa-miR-548g-5p, hsa-miR-588, hsa-miR-4435, hsa-miR-548x-5p, hsa-miR-93-5p, hsa-miR-552-5p, hsa-miR-6890-5p, hsa-miR-378a-5p, hsa-miR-548s, hsa-miR-181c-5p, hsa-miR-6854-5p, hsa-miR-519d-3p, hsa-miR-3168, hsa-miR-548az-5p, hsa-miR-6753-5p, hsa-miR-6778-3p, hsa-miR-6741-5p, hsa-miR-4772-3p, hsa-miR-4262, hsa-miR-371b-5p, hsa-miR-8063, hsa-miR-3127-3p, hsa-miR-6807-5p, hsa-miR-3157-5p, hsa-miR-4781-3p,
hsa-miR-4290, hsa-miR-6503-5p, hsa-miR-6856-5p, hsa-miR-520a-5p, hsa-miR-8055, hsa-miR-3609, hsa-miR-6886-3p, hsa-miR-95-5p, hsa-miR-4282, hsa-miR-4673, hsa-miR-372-5p, hsa-miR-6780a-3p, hsa-miR-3157-3p, hsa-miR-183-5p, hsa-miR-1468-3p, hsa-miR-4796-3p, hsa-miR-373-5p, hsa-miR-511-3p, hsa-miR-5003-3p, hsa-miR-4793-5p, hsa-miR-1911-3p, hsa-miR-6756-3p, hsa-miR-548aj-5p, hsa-miR-2276-3p, hsa-miR-6818-5p
